Organism: Rattus norvegicus
Source: Alliance of Genome Resources disease annotations
Evidence codes: IEA electronic annotation

Associated genes (1):
- Orc4 (origin recognition complex, subunit 4): implicated via orthology, IEA based on ORC4 (Hsa), Orc4 (Dme)

Disease: Meier-Gorlin syndrome 2
A Meier-Gorlin syndrome that has material basis in homozygous or compound heterozygous mutation in the ORC4 gene on chromosome 2q23.
Identifier: DOID:0080513
Synonyms: MGORS2; ORC4-related condition; ORC4-RELATED DISORDERS
Parent terms: is a autosomal recessive disease; is a Meier-Gorlin syndrome
